Organism: Homo sapiens
Source: Rat Genome Database disease ontology annotations
Evidence codes: EXP inferred from experiment

Genes annotated directly (1):
- S100B (S100 calcium binding protein B): EXP from CTD PMID:30076900

Further genes annotated to more specific terms (1):
AQP4

Disease: Diffuse Brain Injuries
Brain injuries occurring over a wide area instead of specific focal area.
Identifier: DOID:9004442
Synonyms: Diffuse Axonal Brain Injury; Diffuse Brain Injury; Diffuse Cerebral Injuries; Diffuse Cerebral Injury
Parent terms: is a Brain Injuries
Child terms with annotated genes: Diffuse Axonal Injury (1)
